GO term: respiratory gaseous exchange by respiratory system
Species: Xenopus tropicalis
Database: Gene Ontology annotations
Description: The process of gaseous exchange between an organism and its environment. In plants, microorganisms, and many small animals, air or water makes direct contact with the organism's cells or tissue fluids, and the processes of diffusion supply the organism with dioxygen (O2) and remove carbon dioxide (CO2). In larger animals the efficiency of gaseous exchange is improved by specialized respiratory organs, such as lungs and gills, which are ventilated by breathing mechanisms.
Identifier: GO:0007585
Parent terms: is a multicellular organismal process
Aspect: biological process
Evidence codes: IEA electronic annotation

Genes annotated directly (3):
- LOC116412012 (pulmonary surfactant-associated protein C-like): acts upstream of or within, IEA
- LOC101734971 (pulmonary surfactant-associated protein C-like): acts upstream of or within, IEA
- sftpc (surfactant, pulmonary-associated protein C): acts upstream of or within, IEA
